Organism: Macaca mulatta
Source: Gene Ontology annotations
Aspect: biological process
Evidence codes: IBA biological aspect of ancestor; IEA electronic annotation

Genes annotated directly (3):
- ABCC1 (ATP binding cassette subfamily C member 1): involved in, IBA
- ABCC5 (ATP binding cassette subfamily C member 5): involved in, IEA
- SLC13A3 (solute carrier family 13 member 3): involved in, IEA

Further genes annotated to more specific terms (1):
SLC25A39

GO term: glutathione transmembrane transport
A process in which glutathione is transported across a membrane.
Identifier: GO:0034775
Synonyms: glutathione membrane transport; transmembrane glutathione transport
Parent terms: is a glutathione transport; is a tripeptide transmembrane transport
Child terms with annotated genes: glutathione import into mitochondrion (1)
